TUSC8 (tumor suppressor candidate 8)
Homo sapiens, LncTarD

Positively regulated targets (3):
- EHD2 (EH domain containing 2): Osteosarcoma, ceRNA(miR-197-3p), cell proliferation(+);cell invasion(+);cell migration(+);epithelial to mesenchymal transition(+); PMID 32945345
- MYLIP (myosin regulatory light chain interacting protein): Breast cancer, ceRNA(miR-190b-5p), cell growth(-);cell metastasis(-); PMID 32039833
- PTEN (phosphatase and tensin homolog): Cervical cancer, ceRNA(miR-641), cell invasion(-);cell migration(-); PMID 31033083

Negatively regulated targets (1):
- MYC (MYC proto-oncogene, bHLH transcription factor): Cervical cancer, interact with protein, prognosis(+);cell proliferation(-); PMID 24667250
